# NONHSAG013843

Organism: Homo sapiens
Source: miEAA, NPInter mature

microRNAs (23):
- hsa-miR-582-3p
- hsa-miR-1224-3p
- hsa-miR-5195-3p
- hsa-miR-208b-3p
- hsa-miR-4782-5p
- hsa-miR-409-5p
- hsa-miR-369-3p
- hsa-miR-452-3p
- hsa-miR-892c-3p
- hsa-miR-499a-3p
- hsa-miR-429
- hsa-miR-29b-2-5p
- hsa-miR-374a-3p
- hsa-miR-296-3p
- hsa-miR-202-3p
- hsa-miR-4676-3p
- hsa-miR-29a-5p
- hsa-miR-338-3p
- hsa-miR-219a-5p
- hsa-miR-139-3p
- hsa-miR-374b-3p
- hsa-miR-200c-3p
- hsa-miR-200b-5p
